fibronectin fibril organization
Canis lupus familiaris, Gene Ontology annotations

A process that is carried out at the cellular level which results in the assembly, arrangement of constituent parts, or disassembly of a fibronectin fibril.

Identifier: GO:1905590
Parent terms: is a supramolecular fiber organization
Aspect: biological process
Evidence codes: IEA electronic annotation

Genes annotated directly (1):
- TNFAIP6 (TNF alpha induced protein 6): involved in, IEA
